Organism: Mus musculus
Source: TFLink, small- and large-scale evidence (part 2 of 3)

Targets, continued:
Tnfrsf14, Gm10719, Vwa3a, Ap3m2, Iqch, Grk6, Evc, Ascc3, Nsun5, Mrps24, Slc52a2, P2rx7, Smim3, Golga2, Pdhb, Pm20d2, Mtcl3, Nhp2, Ube2d3, Hdhd3, Ccdc6, Foxo3, Rpl23a, Ctnnbl1, Gcat,
Prkcsh, Zfp418, Efl1, Pcgf3, Lsm12, Zfp248, Cfap97, Slc46a1, Axdnd1, Il17rd, Pan2, G430095P16Rik, Fign, Odf2l, Nlrx1, Rapsn, Dpysl4, Taf1d, Prune2, Mpc2, Marcksl1, Crebl2, Anxa8, Btaf1, Znrf2,
Rcor3, Psme3ip1, Cep97, Prg4, Iars1, Pgam5, Ppp6r1, Rab21, Ushbp1, Prc1, Tspan9, Ociad1, Dffb, Cmtm7, Homer1, Ap2b1, Sh2d5, Erich1, Zfp672, Polr1d, Nom1, Hsbp1, Wdr1, Parvb, Bfar,
Senp8, Sec61bl, Ccdc141, Yju2b, Hnrnpk, Slc18b1, Rnpc3, Fbxo17, Steap3, Gcfc2, Slc3a2, Vasp, Pdlim7, Lrp6, Chchd1, Tmpo, Idh1, Pitpnm1, Ebna1bp2, Mbnl1, Dus4l, Dennd4b, Pacc1, Ccdc87, Vps37d,
Odad3, Bmi1, Wdr26, Gde1, Casp9, Esr1, Taf5l, Mcph1, Rabl3, Ythdf1, Clptm1l, Slc6a9, Wdr91, Gm14137, Rfxap, Ccnf, Lrrc1, Fgfr3, Dis3, Tmem117, Cdin1, Lect2, Sfswap, Rpl31, Abt1,
Lypla1, Ccn1, Ttpa, Ccdc186, Zfp994, Rbm25, Vps16, Pofut1, Myo18a, Rab11a, Cox7a2l, Osbpl3, Ankrd33b, Tmem109, Actb, Gtf2a1, 3110001I22Rik, Extl2, Ikbkg, Chd7, Klhl10, Ncbp2as2, Ddx41, Ttyh2, Nr1h2,
Lctl, Tmem184c, Pgs1, Ermp1, Rhobtb1, Eif2ak3, Tfeb, Nudt14, Tspan12, Zik1, Armc9, Calu, Get4, Evl, Ankrd23, S100b, Gm20390, Zfp365, Mcur1, 2610021A01Rik, Ptpn4, Bptf, Pdk2, Elavl2, Ier5l,
Hbq1a, Slc66a3, Mrpl58, Ckap5, Svep1, Stim2, Mro, Col14a1, Pim2, Zrsr2, Adamtsl4, Gtf2ird1, Pin1, Tor3a, Dimt1, Cdk12, Smim11, Kdm5b, Xrcc6, B9d2, Rnf41, Polr2i, Rab36, Gpr108, Bnip2,
Phf5a, Miga2, Eef1d, Arel1, Atf6, Vps33a, Frat1, Plat, Senp1, Add1, Gpkow, Tnc, Acaa1b, Sfxn4, Ppm1e, Bag3, Krt86, Zfp655, Prdm5, Npcd, Rae1, B930094E09Rik, Epn1, Klc1, Cox6a1,
Brf1, Serf1, Copg1, Emc7, Kank1, Etf1, Gdpd2, Hoxa7, Eif3d, Rab8a, Smpd3, Rpf1, Akap8l, Pomgnt1, Ciao2b, Plrg1, Katnip, Nprl3, Ip6k1, Bax, Ik, Cryzl1, Cct8, Ttyh3, Rtn4ip1,
Vrk3, Castor2, Tmem232, Galr3, Med12l, Alpk2, Erlin2, Qtgal, Clip2, Zfp707, Srgap2, Gm9996, Scn5a, Psmb9, Cep78, Ccdc14, Osbpl1a, Rfc1, Ccdc102a, Top6bl, Bbs10, Gins4, Ccdc85b, D630045J12Rik, Rc3h1,
Vps9d1, Gmcl1, Snx19, Smad1, Zfp825, Hcfc1, Ppp2r3d, Map4k2, Mis18bp1, Lurap1, Crybb1, Twsg1, Xtbd1, Spata6, Gata3, Osbpl11, Tent4b, Tcaf2, Adss1, Clybl, Tomm7, Runx3, H2bc4, Raver1, Lnx2,
Abhd11, Mafg, Rnf122, Smc2, Eef1e1, Cep112, Mpzl2, Fdx1, Casp12, Dcaf7, Wfikkn1, Cdca4, Prr35, Carhsp1, Fbxl19, Tmem220, Gm10722, Upk3b, Ric1, Banf1, Ift46, Vezf1, Wipi2, B9d1, Soat2,
Lpgat1, Safb, Habp2, Scml4, Cyp24a1, Chd8, Ddx19b, Ebag9, Kdm2b, Dennd1b, B3galt1, Gga3, Fbxo27, Asah1, Uqcrq, Ccne2, Hcar1, Tgfb3, Shc1, Adamts10, Chkb, Pik3r5, Zdhhc12, Has2, Fancb,
Mrps12, Tecpr1, Lamc2, Dgkd, Atad3a, Hivep1, Wdr4, Hdac6, Tdg, Acbd3, Oxsm, Cnp, Gsto2, Gpn3, Bnipl, Gpsm2, Pigu, S100a3, Snapc3, Dhx29, L3hypdh, Srd5a3, Cep83, Rbck1, Fyttd1,
Get1, Gm29609, Wrap53, Kifc1, Acy1, Ecsit, Poli, H2aj, Rassf7, Kctd10, Mid1, Tmem8b, Znhit2, Fam120a, Srl, Gna12, Usp9x, Metrnl, Fat2, Entpd7, Usp33, Cdk15, Stard6, Snrnp70, Acad9,
Llgl1, Tbc1d15, Sin3a, Bicral, Zscan20, Zfp568, Tmem167b, Aldh9a1, Osbp, Hnrnpdl, Fbxw4, Lypla2, Pcsk4, Trpm1, Bcl2, Sf3a1, Prickle2, Elp4, Ehd1, Nudt19, E2f1, Slc25a46, Rorc, Nexn, Cd99l2,
Pde5a, Pkmyt1, Ap3m1, Polr3h, Skp1, Dok7, Nfrkb, Vav2, Srpk1, Zfp644, Syn2, Lnpk, Iqgap2, Dguok, Ctxnd1, Mab21l3, Pitrm1, Senp7, Timp1, Sesn3, Ptges, Gm9949, Ei24, Cnot6l, Dusp12,
Sec61g, Stpg1, Tex14, Gm37240, Plekhh3, Inpp4a, Tmem165, Prr12, Rrs1, Adss2, Alad, Itgb6, Gpx4, Dnal1, Slc5a3, Nktr, Bace1, Lrrc15, Osr2, Efr3a, Ndufa11, Rlf, Ccdc136, Hip1r, Srd5a1,
Rbm38, Rere, Ap4b1, Cdc45, Kctd11, Rad51, Sbno1, Pepd, Fam117a, Slc25a39, Deptor, Acot8, Atosa, Usf1, Zfp946, Vma12, Stard3nl, Mrpl17, AU040320, Errfi1, Ptbp1, Rab10, Dda1, Pyroxd2, Camkv,
Bmpr1a, Tpgs1, Las1l, Ppia, Kctd3, Gm42878, Drg1, Mknk2, Metap1, Serinc4, Tmem80, Arpc5l, Ppp4r2, Arl8a, Tmem158, Tlcd3b, Adam9, Chmp1b2, Pla2g4b, Zfp382, Zcwpw1, Rps24, Ubfd1, Ank3, Klhl9,
Tmem97, Aff4, Ppm1l, Fam221a, Hpd, Glul, Arc, Pttg1ip2, Rgs12, Nfkbia, Naa10, Plekhf1, Ces2g, Fam216b, Prpsap1, Id3, Adam30, Dhx38, Heatr1, Zfp790, Prdx2, Usp25, Prim1, Mindy3, Cep19,
Tmem248, Cavin1, Cdk7, Tapbp, Gm28051, Timeless, Zfp933, 2210016L21Rik, Ypel5, Cfl1, Lap3, Cox5b, Dlg5, Mllt11, Them5, Insyn1, Tmem267, Nhej1, Atg7, Isy1, Tomm22, Bivm, Tut7, Ss18, Pih1d2,
Wac, Rai2, Drap1, Mnd1, Fpgs, Gm17535, Iqcb1, Ddost, Kpna6, Foxp4, C1qtnf1, Enkd1, Osbpl9, Cars2, Lamp5, Bcas2, Atxn2l, Mthfd2, Amd1, Stxbp6, Pdk1, Fam216a, Wif1, H2-T24, Arhgap21,
Diaph3, Zfp68, Acot2, Tenm4, Auh, Inca1, Cbx4, Fbxo4, Pdha1, Hyou1, Tmsb10, Kcnt1, Hoxa10, Msrb3, Umad1, Ankrd26, Adam17, Ercc5, Sec24a, Smim30, Thoc7, Slc75a1, H3-3a, Herpud2, Swi5,
Htatsf1, Ctu1, Gipc1, Nans, Secisbp2, Slc50a1, Wdr83, Hacd1, Map2k4, Park7, Neu1, Fig4, Cfap69, Fam20a, Pwp2, Gm16253, Ccar2, Gstp1, Hbegf, Copz2, Cdc26, Pdia5, Cdk2, Slc22a21, Itgav,
Cavin3, Ier3ip1, Sema6b, Ostm1, Tcn2, Dmac2l, Zfp764l1, Mtbp, Scmh1, Gpn1, Has3, Bet1l, Ftsj1, Sumf2, Psmd6, Fxn, Hmox2, Mapkapk2, Nod1, Wdr3, Actn3, Dip2b, Fbf1, Bbs9, Col27a1,
Baiap2, Cux1, Med26, Fbxl17, Ndufaf8, Psme1, Trappc12, Fdxacb1, Arf6, Cnih1, Ccndbp1, Ssh1, Tmem120b, Rps28, Lrrc57, Fnbp1, Palld, Nup93, Cdh24, Osbpl7, Ppp2r5a, Naa60, Zbtb20, Phyhd1, Cstf3,
Nfix, Pgp, Mnmip1, Gramd4, Rab23, Kif5c, Antxr2, Fkbp2, Rasl11a, Ints5, Cisd1, Pgrmc2, Pdhx, Obsl1, Tmc1, Asb1, Gulp1, Cnppd1, Cabin1, Ppp4c, Pus10, Pag1, Bri3, Atf4, Pigl,
Maco1, Megf10, Nudt6, Plin2, Pcbp3, Tent5d, Gcsh, Ppm1d, Ndufs2, Clspn, Fbxl3, Pyurf, Rpl10, Psmd12, Usp47, Fv1, H1f8, Nr1h5, Ehbp1, Rcbtb1, Phf23, Eml6, Xndc1, Ubap2l, Cdc7,
Fbln5, Lhx5, Apobec3, Spin4, Stom, Klc4, Spcs2, Ankmy2, Sort1, Zdhhc6, Orai1, Vps28, Gas2l3, Srrd, Pctp, Cers2, Ulk2, Tiprl, Lysmd4, Abca3, Eapp, Tmem183a, Tmem65, Fars2, Retreg1,
Slc8a3, Atrx, Fbxo21, Sulf1, Mcm3, Rbm4, Cpne8, Fam185a, Lsm2, Nbn, Zbtb10, Clip4, Dph7, Gpr155, Cldn7, Rida, Dph3, Ckap4, Psmb3, Apba1, Chrna4, Zfp142, Cpeb1, Hltf, Socs2,
Slc39a6, Angel2, Camk1, Gja4, Mettl8, Slc39a14, Atp2b4, Trmt112, Sdc4, Nsf, Ptpn14, Utp18, Agfg1, Aga, Pikfyve, Sirt4, Nphp4, Cbx2, Mrc2, Faim, Alkbh1, Mxi1, Garnl3, Foxf2, Elf3,
Ptges2, Prtn3, Mtdh, Riox2, Qrich1, Cadm1, Ap4m1, Grep1, Mtfp1, Ctsh, Msh2, Dlg3, Scaf1, Tiam1, Ccs, Cks2, Nucb1, Lzts1, Ebf3, Mpzl1, Mppe1, Ugp2, Zfp386, Gne, Tnrc6c,
Atraid, Zfp28, Rab3ip, Gmds, Bola3, Pkn2, Gnai2, Edf1, Them4, BB014433, Nmnat1, Ubald1, Bahd1, Sec61b, Yipf5, Pxylp1, Gcdh, Trpv1, Evi5l, Ipp, Prss16, Nudt21, Peli1, Esyt1, Cox17,
Desi2, Faap24, Rpain, Tmem129, Pfas, Zfp367, Ly6e, Zfp683, Lin7b, Ap5s1, Pdlim4, Rnf44, Syce3, Sgms2, Rpp25l, Gnao1, Rps25, Ttc39b, Wipf2, Ctbp1, Fbxw2, Rab40c, Zfp280d, Zfp128, Gatd1,
D2hgdh, Fam162a, Ulk4, Dnajc24, Bcs1l, Grm8, Adrm1, Smad7, Scly, Cd151, Ube2j2, Amhr2, Phf19, Sh3yl1, Dap3, Cdc14b, Polr2e, Zfp341, Gm5414, Lmf2, Pomgnt2, Gal3st1, Hspa9, Btbd1, Bcl9l,
Wdhd1, Plekho2, Cdh15, 2210418O10Rik, Trp53i13, Slc39a5, Cercam, Zng1, Zbtb16, Paox, Tasor2, Blcap, Cltc, Msrb1, Pick1, Rpl22, Dnah10, Asrgl1, Zscan2, Triqk, Laptm4b, Abhd3, Emsy, Xpo5, Ccdc138,
Wdpcp, Itpk1, Dclre1a, Phactr1, Ahcyl2, Lrrn4cl, Zfp143, Glmn, Rpl23, Serpine1, Pym1, Gsk3a, Kdm6a, Pknox1, Vipr1, Ptpn9, Hdac9, Mest, Cdk9, Ctnnal1, Smndc1, Fry, Gnb4, Hpcal1, Larp7,
Palm, Hmbox1, Cdo1, Hacd2, Kat2b, Mtap, Trib1, Atp6v1b2, Npm1, Slc25a13, Rpp40, Sh3rf3, Ggct, Ppp1r16a, Slc38a3, Adipor2, Poc1a, Hipk2, Ptpn22, Sec11a, Pex3, Mrpl30, Mrpl34, Mtmr10, Myl4,
Bzw2, Sft2d2, Mims2, Zfp507, Atp2b2, Satb2, Asl, Ap3b1, Sh3glb2, Grk1, Arfgap2, Nelfe, Apba3, Ehmt2, Pop4, Clcn3, Ccdc190, Rab13, Tent5c, Mplkip, Ssbp2, Hrh3, Sparcl1, Lonrf1, Ltbp2,
Shprh, Gstz1, 4930503L19Rik, Pabpc1, Ndufb7, Cttn, Atg4c, Sack1d, Jkamp, Ehhadh, Ccl7, Or13c7d, Snapc4, Zeb1, Gmip, Htra3, Fam53a, Gse1, Myl3, Kansl2, Prnp, Pitpnm2, Mapre2, Prpf4, Ppp1r3c,
Slc2a9, Lipn, Crybb3, Ctsl, Mafa, Kantr, Epn2, Lrba, Snrnp48, Fam131a, Ttc14, Cdkal1, Ccdc28b, Dctn3, Srp14, Spmip10, Gtf2e1, Dsn1, Lao1, Acsl3, Pnpla8, Oit3, Ankrd44, Smg7, Bcas3,
Rprd1b, Ttc24, Fndc3b, Gli1, Ahnak2, 1600014C23Rik, Tubb5, Tgfbr3, Hp1bp3, Gm29427, Yeats2, Ptpn18, Adgra1, B4galt6, Scfd1, Samhd1, Top2b, Kif13b, Ndufb8, Ufsp1, Aph1c, Lrrc10b, Rbak, Naa38, Zc3h11a,
Gm28539, Zfyve27, Cp, Sash1, Cxcl12, Mtrex, Vps26a, Tprg1l, Dennd4a, Psmd14, Cotl1, Slx4ip, Paip2b, Slc35b4, Alpk1, Aasdh, Ssc5d, Btd, Ttf1, Dmxl2, Fbxo5, Tnfaip8l3, Necab3, Trub1, Aqp3,
6430548M08Rik, Mis18a, Tlk2, Taf4b, Bcl6, Zfp940, Zfyve28, Set, Lrch4, Nedd8, Glis1, Zbtb18, Dohh, C1galt1c1, Gbf1, Itpr1, Rhcg, Mettl15, Stam2, Tsacc, Inhca, Ddr1, Hmgn5, Sptan1, Dnajb11,
Katnal2, Eya1, Eef1akmt4, Snap29, Ezh2, Tmx3, Casd1, Lnx1, Abr, Tysnd1, Nphp1, Arid5a, Polr2k, Litaf, Mrpl55, Gpc1, Srp9, Camkk1, Sapcd2, Exoc1, Zfp174, Hps4, Ifngr1, Tubgcp4, Hspg2,
Mprip, Herpud1, Galns, Mthfsd, Aurkb, Lhx6, Cnksr1, Pigx, Duoxa1, Mamdc4, Pds5a, Mob4, Isca2, Fkbp9, Cnot8, Vac14, Rab9, Stox1, Nubp2, Brpf1, Pik3c2b, Pcgf1, Serpinb9, Fam110b, Nrxn3,
Gm42674, Trmt6, Gemin2, Cox5b-ps, Aldh3b3, Seh1l, Phb1, Mef2d, Setd2, Grifin, Myo9a, Dab2, Ier5, Trf, Map3k10, Kdm3b, Ccdc148, Penk, Pskh1, Pex11a, Jak3, Slc4a3, Tbata, Zranb2, Telo2,
Sec22c, Zfp563, Zfp324, Dnajc9, Ephb4, Paqr4, Zfp942, Rhoh, Hps3, Limch1, Lmbrd2, Gm9903, Fastk, Sugct, Irgm2, Cpq, Rhou, Selenok, Gemin4, Prkcd, Amz1, Oma1, Fez1, Tigar, Ppp1r12b,
Idh3b, Prelid3b, Tgfbrap1, Rsrc2, Kif3a, Ankrd63, Trim17, Ect2, Rab17, Tcaf1, Cep85, Golga5, Dock4, Kif1c, Ciao3, Msl3, Dennd4c, Krt76, Zfp395, Cd207, Gmfb, Dna2, Phyh, Lamtor4, Ggta1,
Ewsr1, Irx3, Gbe1, Acin1, Actr2, Xkr8, Hpdl, Wdr81, Cops3, Strip1, Kcnk5, Lrig2, Cpd, Smarca5, Rint1, Cdc34, Fbh1, Efhd2, Rab3a, Cul4b, Nfe2l3, Pno1, Rusf1, Copb2, Zbtb7a,
Raf1, Rft1, Zfp622, Cplane2, Cops9, Hmg20a, Wipi1, Ptges3l, Gnl3l, Fam133b, Srsf6, Psmd5, Fam91a1, Akr1c14, Egr1, Ndst3, Rrbp1, Rps2, Tinf2, Six1, Kcnip3, Suclg1, Zcchc17, Tns3, Pum2,
Irx5, Ppp1r1a, Slc10a6, Card14, Sh3bp2, Gtse1, Ufsp2, Gpr35, Ifitm3, Btbd19, Golga3, Stimate, Plin4, Map2k5, Smarcc1, Rbmx, Lrrc8c, Btrc, Trim25, Cox6b1, Dr1, Hnrnpa3, Rhbdf2, Slc12a9, Fndc4,
Slco5a1, Washc5, Ripk2, Mocs1, Arhgef17, Mtres1, Sgta, Fbxo33, Klhl2, Rnpep, Pelp1, Abcd2, Lmna, Arf5, Ciapin1, Gtf2h3, Nup214, Syde1, Sec14l2, Ubn2, Apc2, Bspry, Tmem123, Clic4, Dnhd1,
Arf4, Nr2f1, Ppp1r13b, Rab39a, Myzap, Papss1, Mdfic, Golm1, Imp4, Kif21b, Znrd2, Fermt2, Rpusd3, Prkar1a, Bccip, Tbc1d10b, Man1a2, Hrh1, Pcdh10, Dusp2, Myl6, Fryl, Copa, Dagla, Trmo,
Zw10, Kcng4, Hook2, Serinc5, Fubp3, Atp2a3, Tmem126a, Helb, Rfwd3, Eef1akmt3, Dock9, Ilrun, Tcaim, Ttn, Cyc1, Mtfr2, Npepl1, Ash2l, Abhd17b, Zfp346, Scarb2, Cep95, Fbxo36, Necap1, Igfals,
Nhlrc1, Mrpl28, Mtg1, Bhlhe40, Psma2, Plcb1, Gpx1, Psma3, Ccsap, Grtp1, Rbms1, Ubap1, Cse1l, Mecr, Vapa, Cant1, Spata1, Fbxo11, Dcaf17, Mbd4, Trpt1, Cgnl1, Acvr1b, Upf1, Zfp703,
Mtch2, BC025920, Mrpl27, Creg1, Mier2, Dync2li1, Paxip1, Ift22, Tmem101, Mthfd1, Mmut, Rpl13a, Tpm1, Nosip, Aagab, Pcca, Tes, Bmal1, Zzz3, Asf1b, Gmpr2, Ndufs8, Gm21992, Isoc2b, Anapc4,
Saal1, Hyls1, Cd3e, Pip4k2b, Cpt1a, Inka2, Tuba1c, Net1, Fetub, Bag4, Cyb561a3, Neurl2, Nudcd1, Eral1, Tmcc3, Ldlrad3, Myl12a, Ube2e2, Pspc1, Zfp87, Hoga1, Medag, Fez2, Manea, Aak1,
Tmed2, Zkscan6, Vim, Cdip1, Nudcd2, Aox4, Naa12, Tnfsf10, Smarca4, Catsper2, Fah, Trabd, Tmem210, Kin, Hmgcs1, Smtn, Kdelr3, Elovl6, Pcbp4, Cdkn2aip, Adam15, Rilp, Ddx54, Nat10, Proser2,
Pigs, Siah1a, Elob, Zbtb26, Narf, Hdac4, Plb1, Col1a1, Kdm3a, Gypc, Ppp1r15b, Gid4, Ttc32, Dhx37, Zbed4, Lgals2, Mtr, Rasa4, Nemf, Zfp874b, Trip11, Ppib, Zfp850, Ankrd35, Dnmt1,
Kdsr, Ak3, Qtman, Ogfod3, Cyb5d2, Ahi1, Nxt1, Asap2, Tcf7l2, Eno3, Slf1, Nme7, Klhdc7a, Rdh11, Rtn3, Nopchap1, Ccnyl1, Zdhhc1, Flcn, Mgp, Fasn, Atp5po, Psmg1, Gmeb1, Gna11,
Zfp160, Kat6a, Aspm, Morf4l1, Hnrnpab, Usp38, Zbtb3, Mtf2, Ttll9, Mapk1ip1, Igsf3, Mkln1, Mmadhc, Dck, Qars1, Yae1d1, Entpd5, Apbb3, S100a6, Kmt2b, Prkn, Rybp, Phka1, Exosc8, Marveld1,
Gpx7, Dek, Ints4, Utp4, Fgfr1, Topbp1, Rhpn2, Hacl1, Cnih3, Nit1, Tspan15, Poln, Fgf1, Plagl2, Fam89b, Eif3k, Jrk, Alpl, Ccl2, Ccnh, Pcyox1, Ubl4a, Trak1, Fbxo2, Ensa,
Gpr88, Esco2, Wdr59, Taz, Eif3a, Prpf40b, Orm2, Rgs2, Fnip2, Ankhd1, Med20, Tfdp2, Atp8b1, Gpm6b, Wdr93, Eftud2, Gpr137, Lpar1, Sema4a, Dusp7, Fus, Dap, Fam32a, Rplp0, Abhd13,
Snrpd3, Mrps14, Thumpd3, Rars2, Mrpl53, Trim2, Mrap, Saysd1, Alg8, Trim37, Entpd2, Pycr3, Slf2, Eif4a3, 6030469F06Rik, Med9, Ythdf2, Git2, Ssr1, Esrrg, Arid3a, Cdk13, D930048N14Rik, Cbr3, D130052B06Rik,
Cdk2ap1, Glb1l, Trnau1ap, Pigc, Zbtb7c, Kcnk2, Gpld1, Rnf103, Bin2, Pkd1, Polm, Llgl2, Sco1, Macrod2, Srsf9, Ppm1h, Zc3h14, Txnrd1, Mospd3, Ficd, Erh, Zfp148, Mad1l1, Idi1, Rasgrp3,
Abca9, Shisal1, Tspan3, Wbp1l, Zc3h3, Mtor, Limd1, Rabgef1, Acss2, Snrnp35, Cacna1g, Gm6658, Kcnq3, Zmynd11, Bad, Pdcd10, Irak2, Atrn, Zfp82, Ybey, Wwc2, Ssb, Nuak2, Ndufaf6, Topors,
Ptch1, Grk4, Elmo2, Lmbr1, Olig2, Ube2z, Dmtf1, Borcs8, Basp1, Akap7, Gaa, 1700001J03Rik, Sh2b3, Rasl11b, Alg12, Ano4, Ptgs2, Cda, Vsig10, Prss12, Dixdc1, Caskin2, Mylip, Ovol1, Atr,
Sfpq, Mcm4, Pwwp2b, Trmt10a, Cblb, Popdc3, Pdzd2, Prpsap2, Mroh5, Cracdl, Bhmt, Gpsm1, Tmub2, Dctn1, Cyb5r1, Incenp, Hlcs, Slc29a1, Mrps18b, Chd4, Diaph1, Nsmf, Selenop, Wdr41, Tbccd1,
Six4, Brix1, Acads, Mgat4a, 3110070M22Rik, Rin3, Bcam, Atf2, Elk1, Gtpbp1, Arl8b, Zbtb14, Chmp1a, Dhx34, Mrpl48, Apcdd1, Cnih4, Slc25a18, Podn, Arsa, Dcaf12, Il13ra2, Nup188, D630044L22Rik, Ireb2,
Nudt1, Ubiad1, Slco2b1, Prkaca, Abcf3, Glcci1, Per3, Emc1, Bub1, Uggt2, Noa1, Josd1, Tmx1, Kpna3, Ncbp1, Tor1aip1, Plekha5, Mllt10, Spout1, Suv39h1, Tmem44, Col4a1, Atpaf2, Pet117, Pdgfra,
Klhdc8a, Rmdn1, Tbc1d22b, Serpinh1, Mrtfa, Rrm2, Dennd6b, Rxrg, Chd2, Ttf2, Sppl3, Gna14, Got1, Nsun6, Repin1, E2f7, Slc37a2, Ascc1, Arhgef1, Cc2d1b, Taco1, Btn2a2, Lamtor1, Bdnf, Sec24b,
Tmem201, Aplp2, Dop1a, Abcb6, Ankzf1, Ap1g1, Tnks, Slc25a53, Gpr180, Kifc2, Ghrl, Adgb, Plk2, Xrn2, Sirt6, Rras, Plpbp, Kif15, Exosc3, Rtl8b, Ccnd3, Gng7, Supt3, Elovl3, Zfp959,
Actr3, Dbf4, Ppp2r2d, Klhl20, Rab14, Mcmbp, Fbxl6, Sbds, Tmx2, Mcc, Camsap2, Arsk, Elp5, Ddx11, Clcn5, Fbxw7, Syt6, Cnn3, Gfus, Rbbp4, Adamtsl3, Snrpg, Dnttip2, Or8s16, Elovl5,
Hps6, Xab2, Tram1, Sfi1, Ccnl2, Atp1b3, Tbc1d25, Agl, Rnf149, Cdkn1b, Ppp2r5e, Eif3h, Scrn3, Kif18a, Rragc, Arih1, Cystm1, Bcorl1, Naa50, Mbd2, Ipo4, Zbtb49, Pfdn5, Zbtb43, Hexd,
Gcgr, Zfp319, Tbl1x, Hoxc11, Bglap2, Rce1, Nf2, Ormdl2, Trappc5, Fancd2, Evc2, Pclo, Larp1, Vps53, Jarid2, Ubxn4, Dnajc17, Tbxas1, Vmn1r175, Fahd1, Mrps30, Stk36, Ptgfr, Trim45, Insr,
Calr3, Ccnt2, Dusp18, Dyrk1a, Zfp952, Gpc4, Cpeb2, Sel1l, Zfp429, Pierce2, Rab30, Ppp1r12c, Mpst, Nrep, Ak1, Ly75, Xpo1, Osbpl2, Smyd4, Birc5, Ece2, Mkks, Pabir2, Klhl22, Atg5,
Eif4e, Hs6st1, Dnajc5, Dnase2a, Atg16l1, Chfr, Camta1, Irak3, BC024978, Pls3, Flt1, Itpripl1, Akt1, Fam227b, Zfp740, Pmpca, Adamts6, Zdhhc21, Mrgbp, Krt16, Arid4a, G3bp2, Gigyf1, Cep164, Fam20b,
Gm5447, Srf, Tsc1, Odr4, Fzr1, Septin7, Asph, Rangrf, Map3k7cl, Gcc2, Xpc, Pi4ka, Casp3, Smim14, Msantd1, Ubxn1, Fkbp11, Ncbp3, Ggn, Plcd3, Mamstr, Sar1a, Tacc1, Qsox1, Zfp141,
Slain2, Ets1, Gm10699, Tmem260, Pik3c2a, Fam161a, Fndc3a, Mon1b, Rgmb, Gm4792, Map3k14, Utp25, Gas2, Sfxn3, Tsr2, Abca7, Lonrf3, Cfap97d1, Tjp2, Dnajc4, Commd6, Slc41a2, Zfp101, Tgs1, Trir,
Hnrnpll, Vav3, Plag1, Rtf2, Pank4, Pcf11, Irs1, Dusp10, Apip, Sapcd1, Preb, Lims1, Wnk2, Nhlrc3, Rab25, Sp1, Asb13, Timm13, Stmnd1, Vamp1, Itga2b, Sun1, Stx7, Tmem42, Rnf144a,
Fam178b, Slc17a5, Slc7a4, Nfe2l2, Arpc1a, Lsm4, Pxmp4, Hbp1, Szt2, Fgfr1op2, Rcn2, Cstf2, Trpv2, Epha7, Mob1a, Nck1, Mtpn, Maged2, Cptp, Zfp57, Timp2, Zfp872, Siah1b, Tnrc18, Arid2,
Arf3, Akr1a1, Lrrc27, Hexa, Cep135, Tcf3, 4931422A03Rik, Zfp467, Mettl25b, Tada3, Aars2, Tbc1d10a, Hoxb5, Cxcl3, Mpg, Thnsl1, Uba3, Pex7, Arl4d, Taf1c, Kdm7a, Dync2i1, Sel1l3, Tubb6, Chac1,
Ppfibp1, Fam222b, Eif2b3, Hepacam2, Tap1, Cped1, Ufl1, Pgk1, Tpp1, Camsap1, Utp14b, Jun, Gprc5a, Slc22a5, Dtnbp1, Dctn4, Tiparp, Iqsec2, Ube2d1, Btg1, Ccer2, Slc36a2, Dlx1, Cdyl, C2cd2l,
Sack1a, Gys1, Gabrr2, Tardbp, Usp53, Elp2, Tnfaip1, Ltv1, Epha4, Pdzrn3, Ifnar2, Gm10801, Brd3, Nubpl, Cdnf, Uap1l1, Gemin5, Flvcr1, Rab40b, Xxylt1, Arhgef2, Klhl12, Gata2, Mvk, Kcnn1,
Wls, Nek1, Krtap1-5, Vnn3, Ccdc40, Cds2, Adgrg1, Gm20695, Cfap100, Tnfaip6, Dgcr8, Nek2, Thoc6, Suox, Tdp1, Mink1, Naa16, Zfp661, Tal2, Tgfbr2, Sugp1, Rad1, Smc3, Smurf1, Sav1,
Casp8, Csnk1d, Swt1, Tsc22d2, Smad6, Thbs1, Leng8, Thap12, Lrwd1, Tbc1d23, Accs, Washc2, Usf2, Akap10, Mbd5, Snrnp25, Csnk2b, Perm1, Cuta, Cd6, Sema6a, Defb42, Adck1, Mib1, Cul9,
Gm27029, Dusp4, Rbm12, Poldip2, 1700003F12Rik, Ddit4l, Eea1, Afdn, Pmvk, Tanc1, Spata13, Bpgm, Tmem138, Hivep2, Col6a5, Mus81, Cdk11b, Zmpste24, Ano10, Rab7b, Yars1, Ubqln4, Tmem64, Zmynd19, Loxl4,
Rrn3, Tsen15, Vhl, Snx1, Polr1e, Slc35a3, Proser1, Ift38, Abcf2, Myo10, Bin1, Akr1c20, Aldh1l1, Ndufaf4, Dcun1d4, Uap1, Mypop, Efna5, Pebp1, Top1mt, Mmachc, Anks1b, Uba2, Ggnbp1, Dnajb5,
Gm49342, Parp4, Dnajc10, Tomm40l, L2hgdh, Fkbp3, Mapda, Git1, Bbs7, Tmem53, Ago3, Dennd10, Acap2, Cfb, Atp6v1d, Nutm1, Swap70, Wfdc21, Sox9, Fcho2, Zfr, Pagr1b, Ghr, Pus1, Cyrib,
Rgs9, Lama4, Polr3k, Uck2, Ciao1, Stbd1, Meak7, Crtc1, Hsph1, Emg1, Zhx1, Msi2, Man2b1, Inppl1, 1700010I14Rik, Svil, Hic1, Gstm2, Junb, Rbks, Stard3, Srsf11, Cnot11, Sft2d1, Abcg2,
Naga, Tmem106c, Zc2hc1a, Mtrr, Rpl22l1, Baz2a, Rpl10a, Smim10l1, Il10rb, Top1, Slc25a4, Ric8a, Slc25a34, Atp5mk, Rdh10, Cavin2, Hunk, Ergic1, Soat1, Ica1, Hook3, Rbm15b, Ogn, Gpn2, Trim23,
Rbm48, B4gat1, Gdi2, Pgpep1, Cep131, Pink1, Stam, Exosc1, Slc7a6os, Zbtb24, Cbln3, Lrrc43, Fbxo25, Hoatz, Tmem126b, Map1lc3a, Men1, Enox2, Ppp1r3e, Txndc9, Pkig, Nvl, Ctdspl2, Psma6, E4f1,
Vdac3, Or1o3, Tmc8, Rad51d, Slc35a1, Ptpn21, Stk33, Ppid, Rab15, Rnf146, Krt83, Zfp280b, Rps27l, Pes1, Cnksr3, Ccdc47, Pcbp1, Tef, Pcdh7, Pard6g, Pde3b, Ppp1r8, Ch25h, Sgms1, Tnfrsf23,
Spata6l, Nmrk1, Rfc4, Xpnpep1, Ets2, Rmi1, Prps1l3, Pbld1, Stard4, Sf3b2, Trip4, Pcna, Tango2, Trp53rka, Sigmar1, Ajuba, Ostf1, Srp19, Clk1, Rnf139, Zcchc3, Eif1ad14, Dock6, Surf2, Gpat4,
Nos2, Pdxp, Rapgefl1, Larp4, Nectin4, Dpy19l1, Cab39l, Pomp, Traf6, Srsf10, Skic3, Eci1, Itga5, Fignl1, Ctr9, Sp3, Banp, Ubap2, Micall2, Cxxc1, Ehmt1, Ogfod1, Pcbp2, Aldh6a1, Cd28,
Id4, Prr3, Snai1, Creb3l2, Gm43720, Or4f60, Nsd3, Hoxb1, Ppp4r1, Mysm1, Polr1b, Dlat, Xrcc5, Arl6ip5, Pipox, Dtymk, Trpv4, Gpr137b, Fbxo24, Cast, Dact3, Ehf, Ccser2, Dph1, Rrp8,
Cep128, Hdac8, Naa35, Ten1, Fbxl7, C3, Plppr2, Ube2t, Akap1, Mc5r, Irf5, Aco1, Bcl7b, Arfip2, Epo, Lats2, Ramac, Pask, Ccdc50, Frmpd1, Rpl24, Lrig1, Galnt18, C1rl, Slc46a3,
Glce, Abcb9, Wdr19, Dnajc16, Kmt5a, Mast2, Zfp451, Elovl1, Lrrc74b, Isca1, Rnf24, Usp34, Slc25a43, Mettl18, Zfp598, Dusp28, Wdr83os, Glis2, Elmod3, Msantd2, Ferry3, Cnot3, Npc2, Prdx6, Pcsk6,
Layn, Nat9, Pdcd4, Ccnb2, Pnrc2, Rab6a, Nagk, Scfd2, Tpk1, Hspb2, Chid1, Ccdc92, Kmt5c, Exosc4, Tmem170b, Rarg, Cdk4, Dusp9, Gm28036, Klf7, Ergic3, Pon2, Shank3, Cdc42ep3, Tm9sf4,
Tmem266, Arid3b, Rrm2b, Slx4, Zfp697, Pomk, Orc1, Angpt1, Hacd4, Map3k7, Dcun1d5, Eif5a2, Dpp3, N4bp2l1, Smim17, Zfp407, Sdf2l1, Zfp715, Spata17, Pttg1ip, Srr, Adra1d, Pcmt1, Sod1, Zfp189,
Dnajb2, Brms1, Gpr27, Ttll5, Fam234b, Mbp, Wdr25, Nme6, Dpp9, Zfp619, S100a13, Tbc1d17, Lyst, Abl1, Pdp1, Tnfrsf22, Zfp708, Lrrc75b, Nr1h4, S100a16, Bckdhb, Gjc2, BC035947, Tmem59, Tcof1,
Kansl1, Cxxc4, Umps, Gatad2a, Tom1l2, Zfp384, Gatb, Fau, Itm2c, Zbtb11, Gnaq, Taf1a, Bap1, Col12a1, Rgs3, Rpl35, Lrif1, Mrps6, Mrps23, Idnk, Lrrc7, Fkbp5, Oxld1, Ctxn1, Slc35b1,
Tssk6, Nipbl, Dram1, Rasa1, Farsb, Rai1, Trappc8, Ptms, Gnl3, Ago4, Tmem230, Tmem205, Atox1, Pxmp2, Nfya, Ybx3, Farp1, Dhrs7b, Nr4a3, Tmem238, Ppara, Rpl3, Tex30, Fancc, Rap1gap,
Agtrap, Apbb1ip, Atf1, Sowahc, Dhx40, Tbc1d19, Igfbp5, Sacs, Cdk19, Ulk3, Slc27a3, Zfp687, Marchf6, Trappc2, Gpbp1l1, Usp36, Srp72, Mettl4, Wdfy2, Nek11, Adra1b, Pde4dip, 2510039O18Rik, Tlk1, Bclaf1,
Sgo1, Slc25a1, Plch2, H2ac25, Sphk1, Hsf2bp, Rnf5, Rspry1, Sos1, Usp5, Prdm10, Pcdhgc4, Far1, Gm20422, Agps, Ly6c1, Pde7b, Slc16a9, Enkur, Cfap184, Cfap298, Bpnt2, Fn1, Suz12, Dlg4,
Gm10961, Tmem39a, Zdhhc24, Tango6, Alcam, Lif, St3gal4, Tspan2, Tspyl1, Hmgcl, Pik3cb, Ifi204, Map2k1, Ttl, Lsm7, Tmem216, Arglu1, Psmd9, Sys1, Btc, Rbm12b2, Krt6a, Ankrd24, Heatr5b, Npff,
Phf21b, Bst2, Pbx4, Zkscan17, Fbxo45, Gabarapl2, Ddx19a, Atxn3, Mbtps1, Mvd, Zbtb25, Srebf1, Adgrg2, Rmnd5a, Cdk5rap3, Eri3, Dstn, Mier1, Pck1, Ddx46, Slc12a4, Atp5pf, Cdc25a, Gss, S100a1,
Rab32, Rab11fip2, 1700001O22Rik, Tceanc, Cenpn, Casp6, Gamt, Mcu, Zdhhc13, Exd1, Plscr2, Rps6ka1, Uso1, Maf1, Sp2, Qser1, Ifnar1, Zfp521, Bmp1, Cxxc5, Tradd, Tex261, Shb, Rmnd1, Dync1h1,
Tmem33, Phf1, Zfp292, Gnpat, Map4k3, Tubgcp3, Fbxl14, Jak2, Zpr1, Abtb3, Map3k1, L3mbtl2, Acat2, Lifr, Cyp51, Rad51b, Rell2, Rheb, Map3k9, Ube3c, Gm10715, Hnrnpul1, A730015C16Rik, Nemp2, Dph5,
Sdha, Ddb1, Foxred1, Ppwd1, Rptor, Sdf4, Dnaja3, Cyb5a, Vars2, Pih1d1, Pwp1, Rln1, Stkld1, Adnp2, Gtpbp6, Lcorl, Cav2, Srebf2, Ccrl2, Mff, Vamp4, Pxdn, Cep152, Srsf2, Egr2,
Ncapg, Ndc80, Pcif1, Luc7l, Tnfaip8l1, Fam180a, Qtrt1, Rnf14, Rgs17, Stx11, H2az1, Prex1, Tmem219, Cavin4, Foxe3, Rpl37, Ggt6, Pdrg1, Ufd1, Hspa14, Slc37a3, Atp23, Tspan4, Prickle4, Abcc4,
Pdzd11, Cdk5, Pnkd, Papolg, Mtnd1, Tbp, Pbx1, Slc25a40, Sf1, Spry4, Zcchc10, B4galt1, Edem1, Ndufaf2, Ndufa8, Aftph, Zfp185, Nxf1, Atxn7l1, Ankfy1, Ube2c, Kdr, Vsig8, Ccdc18, Zfp277,
Thoc3, Aspscr1, Tent5a, Erp44, Bicdl1, Gins2, Zfp37, Adcy9, Tmem179b, Donson, Omd, Pafah1b2, Lsm14b, Rps26, Eml3, Faf2, Icmt, Ppfia4, Spc24, Srsf1, Ass1, Tomm6, Nfat5, Dis3l, Dgkh,
Ralgapa1, Nup50, Pdlim5, Zdhhc17, Rsph10b, Hmox1, Slc30a4, Fchsd2, Zfp719, Mad2l1bp, Relch, Gpatch8, Nup42, 2610318N02Rik, Dhx36, Plekhm3, Crim1, Trim44, Zc3h18, Mak16, Ak2, Snx29, Zfp30, Taar7e, Eaf2,
Hnrnpul2, Gm21981, Hus1, Atp5f1e, Plxna4, Trappc14, Numa1, Ppp6r3, Erp29, Sema3b, Gnptab, Ccdc63, Atg9b, Nt5c3b, Hes6, Fyn, Adipor1, Rhod, Eda2r, Ank, Als2cl, Ttc39a, Plod3, Jpt2, Shld2,
Mat2b, Trappc6b, Mrps33, Ptpn11, Mapk9, Rabgap1l, Plxna1, Dym, Gng8, H2ac13, Arcn1, Clpb, Ampd2, Hycc1, Pigp, Ddx42, Gm26897, Ptpn7, Rccd1, Clptm1, Ralb, Aifm1, Tmem185a, Ikbip, Mkrn1,
Rita1, Prkag3, Matr3, Ogg1, Stk25, Fam20c, Atp6v1h, Pnisr, Chchd7, P3h1, Ism1, Ppp2ca, Aste1, Ankrd39, Zfpl1, Mtrf1l, Tmod3, Aasdhppt, Mtnd2, Stag1, Anks3, Lrrc41, Ambra1, Msmo1, Tmem50a,
Morc2a, Gk5, Bbs1, Hsdl1, Mlf2, Syne2, Uck1, Arhgap23, Lmln, Rnaseh2a, Trim27, Cdkn2c, Slc30a1, Gpr162, Ppp2r3a, Csnk1g3, Tamm41, Zfp12, Sema4d, Wdr36, Grk2, Dock11, Tmem164, Stk24, Vps33b,
Nudt12, Mef2b, Eif2ak1, Cenpp, Ctif, Gm10762, Csmd3, Thap4, Arhgdig, Mras, Ankib1, Chtf18, Dmrt2, Mlycd, Map1b, Rnf138, Sfrp4, Strn4, Ell3, Pik3r3, Elk4, S100a10, Micos10, Tpcn1, Dst,
Atp8b5, Srsf3, Avl9, 1810062G17Rik, Cic, Cdca5, Arhgap39, Nampt, Uchl3, Gm26965, Zfp1, Ints7, Slc25a30, Pax2, P2ry2, Gfm2, Nedd4l, Atrip, Mzt2, Ap1s2, Serpinb1a, Ncoa5, Oaz2, Tnfrsf13c, Rbpms2,
Tank, Dtx3l, Ibtk, Map4k1, Tmem169, Mgat5b, Mrps26, Pex1, Lsm10, Ubp1, Ppme1, Chst12, Dad1, Pfkfb3, Mpped2, Rwdd2a, Nr2c2, Sprtn, Prrt4, Tmem240, Akain1, Setd1a, Sos2, Syp, Cntnap1,
Rfesd, Brd9, Anp32a, Kyat3, Polq, Urgcp, Pex12, Ctc1, Hopx, Dnaaf10, Ifi44, Mapkbp1, Coa6, Zc3h12c, Pcnp, Jtb, Hspb1, Cimap1d, Vrk1, Entpd6, Rpl36, Dynlrb1, Thap3, Ugdh, Pcyox1l,
Atp2a2, Rbm6, Ern1, Frs2, Ndufv2, Ddias, Dpysl5, Pwwp3a, Abcc1, Arhgap20, 2610028H24Rik, Ranbp3l, Cnr1, Ppp1cc, Fxyd1, Aldh18a1, Rnf215, Kcnab1, Atp2c1, Scaf11, Pip5kl1, Unc45a, Hspd1, Chsy1, Map2k7,
Tmem127, Lpcat2, Rexo4, Smim1, Col2a1, Zfp40, Zfp518b, Ice1, Sra1, Ankrd12, Slc2a3, Tmem62, Pkdcc, Syngap1, Plagl1, Amfr, Ranbp3, Prss23, Cpap, Nsun3, Mrpl43, Nudt4, Lysmd3, Snhg16, Stat5b,
Lrrc46, Hoxc5, Vash2, Cntd1, Cyp4f17, Mrpl37, Niban2, Zfp9, Aars1, Cramp1, Cog1, Klf10, Cfap251, Hk1, Zfpm2, Armcx1, Slmap, Rnf181, Cenpl, Arid5b, Hemk2, Igf2bp2, Cdc42, Ripor3, Clic3,
Cyp20a1, Sidt1, Lbhd1, Crat, Relb, Zfp316, Zfp553, Ranbp6, Tomm5, Gfod1, Dhx32, Uspl1, Vangl1, Ptpru, Trpc1, Api5, Olr1, Rnf8, Scamp2, Garem1, Tcirg1, Wdr48, Nup58, Fhl1, Tasor,
Bbs12, Dync2h1, Cyren, Arfip1, Top3a, Kiaa0100, Drc10, Atl2, Trip12, Dync1li2, Krtap10-25, Abhd15, Pbx3, Kbtbd2, Cep57, Dars2, Bcat2, Dcaf8, Wwox, Dlgap3, Zcchc7, Ccdc54, Coa5, Rps3a1, Rarb,
Shisa4, Ankle1, Cd320, Pdxdc1, Crbn, Gm27021, Prss32, Tbc1d2b, Hypk, Hmga2, Ccdc38, Setd6, Actr1b, Ywhaq, Sbf1, App, Taf12, Cert1, Ldlrad4, Tomm70a, P4ha2, Tmem256, Cdk18, Rab3gap2, Sema4b

Transcription factor: Nfia (nuclear factor I/A)
